# FLI1 (Fli-1 proto-oncogene, ETS transcription factor) (part 6 of 10)

Organism: Homo sapiens
Source: GTRD 20.06
Method: at least one ChIP-seq meta-cluster of the factor in the promoter, -1000 to +100 bp from the transcription start site

Bound genes, continued:
MED18 MTURN RIBC1 SCAP ENSG00000277269 LINC02721 RETN TRA2B AC010271.2 PHKB ENSG00000226148 ENSG00000226394 PPIEL ZNF736 MT-ND1 IMPDH2 ZNF227 NDRG4 ME2 NABP2 KATNB1 CRYM KLHL24 ZBTB4 ZNF84-DT
SORL1 AC068205.1 LOC124900220 SNORD18B AC092422.1 COL4A2-AS2 POM121L12 UBASH3B AC009088.2 CBX4 CATSPERZ RPL22P19 ENSG00000274259 ENSG00000242948 ENSG00000272078 SLC2A4RG ENSG00000265799 RPL17P41 HERPUD2-AS1 TYW5 ENSG00000257905 TXNRD3 LINC01830 C11orf52 FBXO21
SENP7 TRIT1 GPR161 PALB2 RNU6-777P DELE1 AL136982.7 CCNG1 ENSG00000224128 ENSG00000267153 AL139348.1 LINC02614 NPM1P39 LINC00879 ASB8 ENSG00000256450 ADAT3 ENSG00000260475 RPS2P3 ENSG00000256861 IRF9 AQP1 ENSG00000237868 SLC25A43 HSD52
TRPV1 ENSG00000282933 GTF2IRD1P1 AMD1 ENSG00000233457 MIR1302-3 RPS29P14 AP001046.1 CALN1 RPL26L1-AS1 AC012321.1 LINC03021 CFAP20DC FAM169BP BMI1 CCDC160 ENSG00000271779 NAE1 INO80B-WBP1 SGO1P1 ENSG00000254887 ABCB4 AL117332.1 RN7SL105P ID3
AC091185.1 MMP25 RPL5P7 CACNB1 ZNF711 ENSG00000254673 NAT1 MMP17 BRIX1 MIR4783 ENSG00000250282 LINC01126 BACE1 TREX2 ATP8B2 AL031587.2 DKFZP434A062 NR4A1 B3GALT5-AS1 CSTF3-DT AC090680.1 SCARNA16 LINC00587 PCGF1 PHLDA3
RPL7AP25 ARHGEF3 POLR2F-AS1 AC092811.1 EPS8L3 AC009097.4 DISP2 NAXD-AS1 LOC124905349 PSMD7 RN7SL827P RPL37 ENSG00000273356 MIR187 ZNF20 RNU6-1279P FGF10 FUT6 ANKRD52 AC027243.1 AC008992.1 DCDC2 LINC00943 CD200R1 AC110058.1
GPRASP1 LOC107986400 IGLVI-42 ENSG00000214045 APH1A ZNF890P NDUFB8 ENSG00000260123 LOC100288097 FAM90A1 DTNA-AS1 AC099676.1 BX284668.6 C1orf52 AP000345.2 FBXO24 ENSG00000231684 AL136360.2 ENSG00000213177 RBMS2 PEPD BLOC1S6 LINC01348 RNA5SP103 AL122125.1
LEMD3 RAB35 ENSG00000267691 ENSG00000250507 FDXACB1 ENPP1 RPAP1 ENSG00000255121 ARGLU1 ENSG00000280211 MT-TS1 PODXL AL161785.3 MYL11 LINC01132 RAB18 ENSG00000252296 AF001550.1 MAP4K5 NF1P6 AC006111.1 GCNA TBC1D5 IKZF1 GLUD1P3
RNA5S12 PRSS12 C6orf62 C1orf167-AS1 ENSG00000258748 CEP350 CHSY3 ATP6V1D ADAMTS10 CPPED1 MRPS12 ENSG00000265758 ENSG00000281613 SPSB1 ATP8B1 ENSG00000236008 C1orf210 FOSB CIART FAM9C NSDHL RNU4-67P TAPT1 ATP11C RAB34
ENSG00000223746 TECPR1 ADPGK-AS1 TMTC4 TBCD NET1 ENSG00000230992 ENSG00000235790 ENSG00000258529 AC019197.1 ENSG00000233851 ENSG00000273720 AP005203.1 ENSG00000259595 AP001266.2 SH2B1 ZBTB48 PIEZO2 CYB5D1 ANK1 AC055716.3 AL513327.3 AF111169.3 SLC5A8 ABCC5-AS1
PRDM5 CWC27 ENSG00000261884 SLC30A10 TSC22D4 AC016722.1 ENSG00000279599 HARS1 MEF2C-AS1 SLC25A11 GLUD1P2 FOXL1 EEF1A1P25 F7 LRRC20 CINP PAGE3 RND1 STMN1 TTC12-DT RFX1 AF186192.1 TENT5B TRIM17 CISD1
PDE4DIPP6 FAM9A DRG2 LRFN4 ENSG00000272269 MTCO3P2 RASGRP3 ENSG00000267740 RIPK4 SAR1B SMARCA2 VPS28 SNRK FKBP4 AL596244.1 PLA2G4F ENSG00000259950 ENSG00000258657 RPL6P7 AC010201.1 ADRA2C ARSG AC100871.2 PIGK DSTYK
KRT223P NFAM1 RPS6P11 PSMG4 ZNF701 BEX4 AC010768.2 CD44-DT APOOL LINC00904 ENSG00000232983 RN7SL479P KCNH6 AC005785.1 FAM169A KRTAP5-6 ARMC6 LOC100419293 ENSG00000237782 CPEB4 ENSG00000235354 ENSG00000269811 REM1 LINC00606 ENSG00000279711
ENSG00000224611 SNORD100 MFNG ENSG00000218363 EXT1 PCMTD1 RNA5SP415 LOC100533852 LY6E ENSG00000235416 ADH4 GDPD1 DNAJC7 ENSG00000226933 LINC02688 ENSG00000230571 ACTR10 ENSG00000251508 LIN7A ENSG00000221990 CMTM2 HTRA2 AL135787.1 VENTXP1 AC020658.3
XPO5 SLC34A2 CTSC ENSG00000254308 STARD13 AC009336.2 LOC105374629 ENSG00000231916 MIR1262 ERI3 ACVR1 FRMD1 RN7SKP175 C1QBP CENPF DCTN6-DT CLTA EPB41L4A-DT ARL6IP6 FGF19 TRAV12-1 CERS3 RPL7AP10 ENSG00000264029 EYA4
RPL21P33 TRIM24 XRCC2 RER1 ENSG00000230630 ENSG00000264443 LINC02944 HOXA4 IZUMO4 LRRC37A7P CHMP4C SNORD10 FGF8 IRAG2 ENSG00000251279 ANKRD13A ACTR5 ELMO3 CTNNBL1 SYCE1L SYCE1 MTPAP NDUFB5P2 HCG18 MIR762HG
USHBP1 ENSG00000249623 AC011473.2 ENSG00000279509 AMH ENSG00000253772 AKAP11 NUDT12 CANT1 MIR6775 SLU7 RNU4-91P BRAFP1 KPNB1 MIR6779 ZNF12 ARL9 RPL3 IQGAP2-AS1 GRINA AC006205.1 ENTPD4 ENSG00000269181 INTS10 LOC100421775
ENSG00000272104 PRELID3BP5 PRIM1 TRGV4 TAF6L AC068724.1 PNRC1 COL21A1 LOC101060000 RPS27P26 SEPTIN10 SMIM10 ENSG00000258474 ENSG00000186152 DDX20 FYRD1 AC100835.1 MPP3 SLC25A52 ENSG00000224786 YME1L1 MRPL42P6 ATPAF1 MIR328 TKTL1
ENSG00000248574 OSBPL8 ZFP28-DT NOC3L ENSG00000260572 SLC25A38 DDX41 ENSG00000202360 ABTB2 TIPE3 POGLUT2 GPS2P2 GUCY1A2 CALB2 DHFR ENSG00000255239 SLC60A2-DT RPL12P45 SUPT3H MLXIPL ZDHHC20P1 LOC127814295 RABEPK AC011815.1 PPP1R3F
ADRA1A ENSG00000279584 WDR5B-DT TBX18 RAP2C-AS1 MIR5696 GAPVD1 AL133372.3 SPTAN1 AL390294.1 ST8SIA4 SLC16A14P1 MAP3K7 LINC01398 RPS4XP16 TARDBP TSKU-AS1 LOC124900406 NUP62 SLC24A3-AS1 MLST8 TMA7 ENSG00000238139 MICOS10 DNAJA3
TTC39B ZNF443 TMEM47 STMND1 DYRK3-AS1 NDUFC1 AC005332.1 ENSG00000275130 ENSG00000269148 RNU6-122P SEM1 SPX SNORD50B RMDN1 COX7A2L ENSG00000164393 ERMARD LOC124901506 DZANK1 MT-TG SPMAP2L AC010907.2 LPAR6 RPL36AP14 ACSL3
TRBV9 PIK3CG ENSG00000231417 ENPP3 AC005262.2 PSMD8 RNF187 BEND5 CALB1 KIAA0513 NAALADL1 LOC124900554 SLAMF1 HACE1 CTTNBP2 CRY2 RPL10A MARK3 SH3BGRL2 STAT5A ENSG00000259577 SERAC1 AC079336.4 ZNF233 AC138057.1
WDR86 MIER3 PITX2 PLEKHA3 TMEM204 MAHAC AL356740.3 CFAP52 SKAP1 AL035250.2 BRINP3 ENSG00000181222 MTIF3 MGAT3-AS1 SPATC1L KIF19 ENSG00000196390 ENSG00000270839 CCDC74BP1 SLC9A3P2 PCDHGB7 PCCB ZDHHC17 ILDR2 TRAPPC5
AL442163.1 RCAN2-DT DNAH1 ENSG00000220666 ENSG00000267303 MTFP1 ENSG00000257666 HPSE2 LOC105370764 NDUFA8 HNRNPA1 ENSG00000258507 ARHGAP44-AS1 UBE2L5 ENSG00000267827 OCLN IFITM5 UBE2L6 ENSG00000279693 ENSG00000267630 AC005329.2 WAC SMIM2-AS1 H2AC16 TBL2
AC074194.1 PIP5K1B C4orf46 AC048341.2 UGCG C2orf76 USH2A-AS2 ENSG00000273618 ST3GAL6 MRPL2P1 AL031705.1 C5orf34 EFNA5 THSD7A SIRLNT ENSG00000234515 ENSG00000251604 ENSG00000265028 LINC00605 LOC124900193 MIR634 AC040963.1 IQCN SERPINA5 ZP3
NTS LOC124900270 CLLU1-AS1 AC093484.2 TTC21B AP001107.3 VPS33B MBLAC1 TLE1-DT DTNB NUP188 PTPRD-AS1 MPZL2 POU3F1 ABITRAM PDE2A-AS1 PHYHIPL NDUFB2-AS1 GSTP1 AL512380.2 AC145124.1 PKD1L1 SLC35F6 LINC02482 ZYX
ZNF514 ENSG00000231441 ZNF610 CCT3 DBNL SHC1 INTS8 FAM114A2 ZNF430 MIR185 C1orf220 AP003467.1 ARHGEF37 ENSG00000256721 RBM11P1 AC136628.4 ENSG00000280311 LAMB2 YIF1B CNGA4 SCAND3-AS1 KCND1 STX18P1 TAF11 ENSG00000272645
GPX7 SYDE2 MPC1 RPP40 G3BP2 SLC38A3 ZKSCAN3 ENSG00000270593 MIR5684 ELOF1 ADD2 UFL1 RIMS3 ADRA2B KLHDC7A LINC03123 CYP4F8 AMPD2 MED11 CSDE1 MYMK MKRN2 ENSG00000228265 ENSG00000230428 BTN3A2
TTF1 UPF3B B3GNT9 SVEP1 TPRN REPIN1-AS1 LRRC71 LOC100420930 PAMR1 TRPV6 PRKN CEP295NL ENSG00000260658 MORC4 MIR6068 MTATP6P2 MIEN1 PI16 COL8A1 PIK3R3 ENSG00000283234 CNMD ENSG00000241353 OSCP1 LINC01003
VAMP3 GMPPA LRP10 ZNF280B TCN2 RNF19A ENSG00000259242 AL008718.2 DHX8 ENSG00000214121 TMEM225B WNT2 NPHP3-ACAD11 FIS1 ITPKB-IT1 ENSG00000231668 VLDLR-AS1 GMEB1 CKLF-CMTM1 BAHD1 AL445222.1 PROSER1 AL136115.1 ENSG00000220635 FCAR
ADGRD1 C2orf72 BCS1L NPLOC4 LOC100420247 GZMK ABCD1P2 FKTN CNTN5 LINC02790 TMEM177 AC138512.1 WIF1 AC023310.4 RN7SKP232 TEX35 ENSG00000253897 RCC1 PLAT MIR4733 LINC02366 RNU6-1230P LINC00528 COMMD1 PCNX1
CELF2-AS2 ENSG00000258072 TCEANC MTMR10 ENSG00000267125 ENSG00000233396 ENSG00000279908 SLC44A4 PSCA CHTOP ENSG00000263045 SLAMF9 FKBP9P1 LOC124904585 KDM7A AL391335.1 AC119427.1 SARM1 RAB9A ENSG00000246596 AJ009632.2 BATF SETDB1 ENSG00000234761 FO704657.1
SMAD4 RAPSN C1RL ENSG00000273015 RFX4 ENSG00000253959 LDB3 ZSWIM7 SORT1 ENSG00000271377 PKIG GAS2L3 ENSG00000248015 CROCCP3 PKP2 TNFRSF14 ARHGEF33 IGF2 LHX2 BNIP1 RSRC2 MIR203A MIR4488 HIC1 IFI6
EHBP1L1 ENSG00000261303 RNU4-9P PEX2 USP38 NCAPD3 TASL EIF2AK1 HMGN3-AS1 RFC5 ZNF461 AIMP2 ENSG00000105694 ARMC8 RNA5SP450 LOC124904671 PLCXD2 ENSG00000236437 HUWE1 NEDD8 LYPLAL1 PFKM RN7SL49P PIM3 ENSG00000274481
MIR124-2HG PSORS1C2 AC004706.1 PNP STAG3L3 PCDH1 MDK LOXL1 ENSG00000274934 HSPA5 SOD1 MAML2 AC092139.1 RN7SL484P AC091163.1 ELOAP1 ENSG00000279700 PLCD4 ENSG00000283352 ENSG00000253874 AF230666.2 ENSG00000259564 AC105094.2 PCYT2 SLC12A1
AL121757.3 AP001972.1 IGLV3-16 IL17C EIF4EBP2 ENSG00000226853 ENSG00000179038 CLTCL1 FBXO7 ENSG00000224555 TNFRSF1A ENSG00000228485 ENSG00000229766 LOC124900372 ENSG00000274500 TAGLN NSFL1C MTDHP1 LINC02130 ENSG00000234690 TBC1D9 P3H2 CFAP276 MTMR3 ZNF708
ENSG00000187695 TMEM121B AC105393.2 FBF1 DDAH2 NKAIN4 TNRC6A ENSG00000228532 PILRA HPCAL1 PIN1 MIR6499 IGFL4 AC004528.2 NPPB AL049833.1 NOS1 RNF111 CCL5 AC023906.3 LINC00385 CSNK2A1 SH3D19 ENSG00000250771 DDX39B-AS1
IL1A ZNF747 SLC7A8 SESTD1 AC138230.1 CCDC24 ENSG00000264860 PTS ENPP2 ENSG00000204003 FEM1AP3 ENSG00000261299 AC073655.2 AC023051.1 PCDHB14 SLC2A11 BBS7-DT ENSG00000267148 CEP192 ENSG00000226054 LINC01914 AC108136.1 PTP4A3 RIT1 CDKL3
GLIPR2 AC073957.1 ENSG00000260657 MED21 RGS5-AS1 OSBPL5 ZNF397 ENSG00000258197 SBDS AL161891.1 RN7SL828P IMP3P2 TRIM21 Z94721.1 ENSG00000230535 C1orf141 RNA5SP77 RNU6-1106P MANEA ALDH6A1 NFIB-AS1 NUMA1 ENSG00000241255 PDCD7 CELSR3
DOK2 ENSG00000267352 P4HA3 ENSG00000251171 ENSG00000282278 INVS ENSG00000260249 ARHGEF18 NAA38 KLK1 ATXN10 TNS3 SYN1 AP002815.1 ZBP1 S1PR3 RCOR2 REL-DT NIFK-AS1 MIR30B OLFML2A LOC100130357 Z98752.4 ZNF423 MASP2
TAB1 PRSS47P AC008759.3 NEUROD4 DLX5 ENSG00000213697 PIGN MYPOP AC114730.2 CARMIL2 MON1B TCIM BHMT2 ENSG00000223884 ENSG00000233871 MIR4505 MIR1227 GALNT1 CHMP2A TNRC18 SNORA57 TAFA5 BIRC2 MIR548AU TGOLN2
XPA SLC38A5 ITPKB ENSG00000267446 RABL3 RNVU1-31 GNB1-DT ENSG00000270332 LOC101927143 TCF20 LOC102724719 ENSG00000279257 HEG1 PUS7 OR4A8 ZFTA PXMP4 RAPGEFL1 PHGR1 CBR1 FGF20 ENSG00000272853 USO1 ENSG00000216687 ARMCX1
AVL9 RNF152 IGLVV-66 TMEM201 ZNF436-AS1 RC3H1 ZBTB16 ENSG00000213362 IL40 FAM237A ENSG00000228159 ENSG00000279716 LOC105371762 CXCR6 MAMDC2-AS1 GPSM2 AC013452.2 LINC01446 FOXA2 DSC3 SF3A1 COXFA4P3 TSHR RPS11P4 ENSG00000249766
RBAK-RBAKDN ENSG00000242687 RPL7AP12 VASH2 DNAJC27 AC011455.1 BSND AC023906.2 CAB39P1 YPEL3-DT TTC39CP1 MCCC1 MYRFL H2BC15 LOC101927702 PIP4P1 RHOT2 ZNF599 MTND5P11 CYP2B7P G6PC3 PRSS51 MIR4521 LEP ENSG00000203546
C15orf62 WNT7B CNTNAP5 ENSG00000250309 PITRM1 AC092687.3 NCS1 AC090360.1 ENSG00000269118 HJURP ENSG00000224361 NTNG2 TTC7B-AS2 OR51C4P ZFP36 RNU6-1095P AL157786.1 ENSG00000279266 ENSG00000250962 ENSG00000255507 SEL1L ENSG00000213594 ENSG00000278236 TRIM23 NEK1
PLXNA3 AC096677.2 SLC1A4 ENSG00000251450 METTL4 ENTPD3 GPR101 KLF6 ZNF589 ENSG00000186743 PCDH17 PPP4C ENSG00000279572 ITGB8-AS1 RIOK1 CD300LG ENSG00000229407 GML ENSG00000235084 PDZD9 ENSG00000275674 ENSG00000279459 FKBP14 ENSG00000260519 AC010632.1
RNU6-1231P ENSG00000235181 SLC22A12 GOT2 AC131971.1 AC104187.1 LOC100421901 ABR ENSG00000230313 PRKAR2B AC079305.3 MEIOSIN ELOBP1 CEP70 SLC25A1P5 IL10RA ST13P12 ZNF597 RNF25 BBS4 ERCC2 RN7SKP276 COMMD6 CCNE2 MELTF-AS1
NCR2 PHTF2 CHEK1 ELP1 FLJ33534 ENSG00000259687 OR4A49P CTSF RNU6-647P TENT5C-DT MED30 EIF4A2 CYBC1 AC068189.1 PIK3CD LINC02569 SNAI2 TMEM94 LINC01734 AC012038.2 ENSG00000237977 EFL1P2 LOC105373496 PLEKHA6 NBPF15
TCEA2 RAB37 ZNF528-AS1 DYM ENSG00000267678 SYDE1 ENSG00000227857 PPEF1 AL133268.2 ENSG00000266448 ENSG00000274832 TRAT1 GNAS CYP3A4 ENSG00000259827 LOC101928053 RNF11 KIF3B ANKFY1 ZEB2 C10orf67 ASAP3 ENSG00000235997 AL133163.2 ENSG00000239112
ENSG00000235495 ENSG00000254552 RELN MORN1 LINC01581 ENSG00000235663 MYO1D DCTN6 ENSG00000256035 UIMC1 PODNL1 RNF225 NKAPP1 RSPO1 CDON LOC124906382 FASTKD3 TSKU AC005696.1 ENSG00000270889 AC022929.1 SEPTIN8 ERICH3 EMC9 ENSG00000250826
AC010327.5 CCDC190 ENSG00000275609 RAD51 ENSG00000228095 MIR3912 AP001496.1 RNF227 RARG DDIT3 SPTLC2 NUP93 SHTN1 ENSG00000274605 RNU4-86P SRPK2 KIAA0087 INAVA AP003306.2 CTNND1 ATG16L2 TMCO6 MAPRE2 MIR760 RPS12P20
BTBD6 ZBTB49 TAFA1 ELL3 SNX10-AS1 SMCR2 FHL1P1 AC120349.1 PRRC2C PLA2G10P1 KBTBD8 ENSG00000225880 MIR3124 ENSG00000260488 NUDT13 KARS1 RNF169 SUPT20H HNF1B ENSG00000279198 ZFYVE28 TERF1 SPATA7 MRPL57 TIE1
ENSG00000230932 FBXO40 NDUFB11 ENSG00000246095 MIR301B TFR2 ENSG00000267121 ENSG00000178636 ERICH4 RAB2B AC023813.1 NOP35P1 WDR76 MTMR9 HMMR NEPRO-AS1 ENSG00000271499 FRMD3-AS1 TRIM67 ENSG00000270598 UBE2Q2P1 ENSG00000232959 NDUFV1 GSC DDX25
CENPL IL27 ENSG00000274823 GREM1-AS1 AL031587.4 RNU6-927P CDCA3 CLDN10 NUBP2 ENSG00000248295 ZBTB10 ADAM1B PRC1 AC016877.3 FGF13 TMBIM1 LINC02325 ARL2 AL023803.3 CYP4B1 DUSP23 VPS51P14 DDX10 AC008608.2 FAM41C
AC097381.3 HAUS6 COX6CP7 AC023421.1 MIR1269B EHHADH AC073964.1 RASSF2 ATPSCKMT ENSG00000215838 ENSG00000266969 SELENON ENSG00000214286 ENSG00000236307 ZHX3 AC114271.1 APPL2 PRH1 CYP2T1P ROCK1 MIR9-1HG SASH1 HOXD10 ENSG00000233659 SDHAF3
LRSAM1 AC098868.1 GBP4 LINC03018 TATDN2 HNF4A LOC124909401 AC009269.5 MTERF3 AC092468.1 MARCHF3 LINC01191 B3GNT7 CASC16 C22orf15 ENSG00000267432 BTBD3 TUSC2 TJP2 AC018529.1 TSPAN32 SLC7A6 HIPK1-AS1 RBBP4 ZNF276
GARIN1B AC099063.1 RPL10P3 TRAV36DV7 LINC00624 ENSG00000132832 SNORA11G ENSG00000204860 ENSG00000232229 NDUFS6 ENSG00000256633 CREB1 LOC105373974 KANSL2 RN7SL688P AASDH ENSG00000248337 ENSG00000260669 ARHGEF2-AS1 KRTAP12-1 MIR3926-2 BARHL1 TMEM105 CCNDBP1 ARAF
RNU6-1028P IFFO1 ENSG00000213201 LOC124904411 MRTFB TMEM108 CREB3L4 ATP6V1B1-AS1 ENSG00000280257 AC018761.2 ENSG00000230415 RPS20P17 C2CD2L ENSG00000272502 ENSG00000255159 LIMS2 DYNC1LI1 FAM24B TMX2 DUOXA2 ENSG00000279602 AC009163.7 CHTF8 DEPDC1 AC010325.2
AC017074.2 MRPL47 ENSG00000283590 MIR4519 RAP2B SLC38A7 ENSG00000186076 TMEM14C GPX8 SLC16A6 RPS15AP36 CBX6 ENSG00000267487 LINC00847 PHLDB1 HOATZ KIAA2013 GPR179 ENSG00000223774 RUSF1 LINC01201 KNCN ADGRG7 AL592071.1 MAP2K5-DT
PTPRCAP TNFRSF19 XPNPEP3 PLK2 ARPP21 QPCT TECRP2 SRXN1 NKX6-1 B3GNT3 PHF3 DGAT2 ENSG00000228274 TRIOBP SIMC1 MAN2B2 AKAP13 AL392172.1 ENSG00000249650 PPHLN1 ENSG00000257199 H4C4 SNORD125 ENSG00000108516 KCTD2
RPL17P36 MBD3L1 TMEM263 VPS36 ENSG00000230290 ENSG00000241257 PRKD2 HM13 SNTG1 CCDC169-SOHLH2 BRI3BP PDE1A SOHLH2 ENSG00000256950 ENSG00000237879 AP4M1 ENSG00000275198 RNA5SP21 ENSG00000275688 AP3M1 MAST2 ENSG00000279753 HHEX HELZ2 ENSG00000232200
ENSG00000230122 ENSG00000272172 GPD1L AC005597.1 LINC01410 OGFOD2 ADAM29 AC009093.2 MIR875 ZNF561 RAF1 ZBED5-AS1 SHISA8 ENSG00000280154 TMEM63C NFASC BLMH RNF5 LEKR1 ABCF2 ENSG00000227543 ENSG00000263934 RSPH1 TMCC3 TTC13
FAM111A SS18L2P2 PCDHGA7 XIRP2 PGM2L1 SEC11A LY9 ZMYND11 MORN2 RNU6-951P SH3PXD2B PKIA SNX10 UQCC5 DBX2 PLAUR IGHV2-26 MIR4310 RNU6-98P ENSG00000241098 ENSG00000236514 ENSG00000254150 ENSG00000266575 RNU7-140P MT-CYB
ABHD12 TOB1 ENSG00000252410 CCL14 RN7SL66P H2AC8 AC018558.2 TIMM13 ZDHHC9 OR10J8P ZNF225 ENSG00000232644 TGS1 MAOA DIAPH1-AS1 RNASEK EFNA4 ENSG00000271938 GRM3 WFDC3 ENSG00000186940 AL646090.1 PPM1K-DT SAMHD1 SIRPB1
CLN3 Z99774.1 LINC02245 ASNSP3 RNA5S17 COQ10B OSBP2 LINC02167 BX072579.2 SNRPA1-DT TMEM240 ENSG00000246250 LOC285804 RCN3 SEPTIN7P2 AC080162.1 RRP1B LINC02356 BRI3 AC079414.1 ZGLP1 RRP36 MEDAG SLC35A5 GLUD1
MT-TY ENSG00000233447 LOC124904986 DNAI1 CYP1B1 CRLF3 AMIGO1 ARHGEF2 ENSG00000252204 SCAF11 RNA5SP257 ATG16L1 AC040934.1 YES1 DERL2 SERINC5 RNU6-797P RAB11FIP3 PRORP LOC101928093 MT-TR TNFRSF21 BTN2A3P KRT8P38 ENSG00000228683
EXOG FZD3 ENSG00000273179 KIF18B ZNF614 ENSG00000268267 TCF3 ZNF581 ENSG00000258466 C9orf78 HSP90AB1 ENSG00000227556 EXOSC10 SCYL1 NRBP1 ENSG00000258404 TSPYL4 CNTF TCTN3 ANKIB1 AL356489.1 ENSG00000274874 LINC02217 ENSG00000279811 DKK2
AL359182.1 EEF1AKMT1 ENSG00000266981 ENSG00000270699 ENSG00000244036 ENSG00000279884 AC116366.1 ENSG00000220884 ENSG00000232789 ENSG00000253269 IRS2 PRXL2A ENSG00000273154 ZNF878 LOC105373346 ENSG00000279066 LINC00639 KNOP1 AL359649.1 MOB2 DNMT1 KRTAP2-3 GDI2 NCBP2AS2 AP001363.2
ENSG00000280303 NAA20 NUTM2B-AS1 AP001439.1 ALDH5A1 LMNA PANK1 KATNBL1 LOC390251 GHSR SKIDA1 LOC105375977 AC073342.2 LHX6 MAPK13 ENSG00000255727 UBE2D1 CDC42BPB ZNF462 ZNF544 AC006213.2 EVA1A SOWAHB CD99P1 ANKRD2
ZSWIM1 C2orf69 MYCNUT GSN TRMT112 RSL1D1 ARHGEF7-AS2 LOC107985101 ENSG00000272170 LOC124903422 ANAPC4 ENSG00000248528 SUCLG2-DT FAR1 LOXL4 SIGLEC11 ALKAL1 DLD CCN2 ENSG00000182625 LOC124904795 ACAD9 ENSG00000283411 HEATR5A-DT DCDC1
IL6ST RPL13AP11 HHIP-AS1 CCRL2 FZD9 TMEM168 NPHP3-AS1 SPAG7 ENSG00000262099 LINC01968 ZNF687-AS1 CHMP1B2P MIR6803 HSPA12B RAB11AP1 SPARCL1 KLF4 STAT3 RGS17 ENSG00000249985 BTG4 ENSG00000223725 MSTO1 AL133330.1 ZNF781
CCR10 PLD3 TMEM184A MIR3974 BAG2 AL121820.2 GTF2E2 MS4A6A ADIPOR2 HIST1H3B FAM133GP SLC25A37 AC118755.2 RPLP0P10 STK33 ENSG00000259441 MIR8081 CD79B OAZ1 OLR1 AC013564.1 BTG3 PGAM4 APOBEC3H ASB1
KAT5 NELL2 HNRNPA1L2 OSR2 AP3B2 ENSG00000279539 FOXJ2 ENSG00000232698 P4HB ATP6V1G1P4 SNHG25 MMP23B TMEM45A PPIF AC138466.1 APOL2 LOC124900285 MIR3150BHG AC026191.1 SMIM12 MYO15A LTA ENSG00000273106 TRAC MIGA1
DNAJC22 ENSG00000236957 ENSG00000280046 IL12RB1 ENSG00000277764 TGFBR3L AC007292.2 ENSG00000236153 DMTF1 USP47 ANKRD45 ENSG00000258636 MET PCBD2 NUFIP2 CCL24 ENTPD6 MYRF NBR2 MIR656 RNU6-136P NF1 CREB3L1 FNDC11 TLDC2
PAPSS1 TRIM59 ZFP69B FBXW5 SMIM26 NPC1 RNF150 RUSC1 ENSG00000205424 NKD2 LAMTOR5 TTC9C MIR4540 MIR199B SOCS2-AS1 ENSG00000249098 ENSG00000253217 METTL23 ICAM4 CCDC157 C5orf22 ENSG00000259521 MIR212 AC245014.3 ZNF704
ENSG00000225674 S100A6 SETD3 AP001107.6 TAF5L ENSG00000235438 LOC105374308 PML AFG2B HK2 ATP6V1F SMG1P1 ZNF789 TPP1 DMXL2 AL132711.1 LINC00664 HNRNPC C6orf136 FTH1P22 PMCH LINC02174 ENSG00000233359 ZNF334 RBM38
ENSG00000204055 RNU6-1111P MLKL CDKL1 TBC1D14 ENSG00000279846 CRISP2 NRROS PIP4K2A GFM2 SLC38A4 FABP6 EZH2 IGHV4-39 NAA30 RNU6-1205P MACF1 PDE7B-AS1 PHF6 MTARC1 MGAM LOC124901220 ENSG00000271784 SURF6 ENSG00000283156
NEK5 SCN5A CYSTM1 DFFB AC104237.2 SYT13 UCA1 AL133551.1 LINC02901 SLC39A2 ENSG00000215067 CD300C HAUS2 BEND4 RIC3-DT CST3 ENSG00000255641 LINC01448 ENSG00000244153 ENSG00000237775 AC068594.1 ENSG00000238224 AC117386.1 AC074011.1 MIR3661
SPTSSA GSPT2 ALDH16A1 LOC124901527 LIX1L-AS1 AC011586.1 PCDH8 SOX15 ATXN7L3-AS1 ANKRD22 ELF2 ENSG00000279406 HAPLN3 CCDC175 ENSG00000279333 ENSG00000269945 ENSG00000224584 RBM22 SIK3 RITA1 PLCG1-AS1 AC103879.1 AIDAP2 GANAB AC009093.4
GALNT13 MIR3186 ZNF843 TRAV8-3 RANBP3-DT AL139383.1 GRAMD2B ENSG00000237194 TOPAZ1 ZFAS1 IGHV3-7 ENSG00000254733 MIR3663HG AC012574.1 SPECC1 CCR2 AC010634.1 DGLUCY C9orf43 GYG2 OR7H1P AC068792.1 IGLV3-9 FBXL14 NRG1
WDR74 DHX40 AP000769.2 PRMT6 ANKS1B CRACDL HSBP1L1 ENSG00000223617 PEF1 DNAAF9 AC103808.3 CLN5 SPART ENSG00000272410 RPS27P27 TCP1P2 ENSG00000257526 AL392046.1 LINC02402 TPSP2 ENSG00000228134 RAB27B CTB-30L5.1 AC099552.3 UNCX
LINC01036 TEX14 C16orf54 AQP3 ZNF875 THEM6 TTC23-AS1 RPL35 NDUFA13 LMX1B AC087289.2 MORF4L1 DPP8 LRRC27 AC018755.1 INPP5D CHMP3 MRPL54 ENSG00000228601 AC005726.1 RN7SL209P GIMAP2 CIB3 AC010969.2 ENSG00000249460
ENSG00000213703 AC254633.1 LINC-PINT PAPSS2 AC007996.1 ALDH3A2 KMT5AP3 LOC124902888 AC104758.2 ORC6 PEX14 ENSG00000215448 ENSG00000228624 ARHGDIB CLCNKA ENSG00000186184 DAPP1 SGSM3 PCSK4 ZNF584 RPRD1B ENSG00000230322 ENSG00000225914 ENSG00000131885 QSOX2
RABEP1 AQP10 SLC10A3 AP006219.1 SLC16A2 ZNF230-DT ASB2 ENSG00000233962 WDR70P1 CPLANE1 HMGN1P15 SLC9A3 TSC1 JMJD4P1 SOX5-AS1 PRADC1 AC118345.1 LMAN2L ZBTB14 AC007728.3 DNA2 OR52N1 CLASP2 CYYR1-AS1 ENSG00000217624
REEP1 HNRNPH1 C1orf56 LINC01433 RNU6-495P ENSG00000224093 PRPF8 LSM11 AC113189.3 ZNF664 SHQ1 DOP1A SCUBE2 LRRC8E KLK11 AL136368.1 AC117473.1 TMEM178A ENSG00000239486 TICRR ENSG00000272896 SAXO4 GGNBP2 AL138767.1 TMEM134
KLHL35 ENSG00000268643 ZNF202 ENSG00000255965 RNU2-32P LEF1 ACADM CDH10 A2MP1 GNG4 TUBGCP6 RGS22 ZNF79 MED13L LOC105374088 AC091493.1 MICAL2 PKN2 HES7 HDDC2 LOC100420532 SNORD21 KCNQ3 ENSG00000273244 FAP
NUP210L AL445933.2 NFKBIZ TMC5-AS1 MOSPD2 IL2RG ZNF44 TMEM74 ENSG00000270412 OBSL1 SNRPC VMP1 TSPAN14 TSPAN1 ENSG00000255174 RNU7-95P SLC30A2 HBAP1 LRP5 MSANTD2-AS1 ENSG00000282940 FGFR1 ENSG00000279913 GEMIN8 DGCR5
ENSG00000163156 ENSG00000159216 AC008555.3 HDHD5 LOC105379051 CHRD GLG1 ENSG00000203435 ENSG00000280135 AC013546.1 ALKAL2 ENSG00000226942 ENSG00000277973 OPRM1 ENSG00000226666 ENSG00000243766 LINC00200 MCM8 IL22RA1 XYLB ST8SIA5 MKX AC244517.9 BLZF1 PPP3CB-AS1
RPL18 LAMTOR5-AS1 BMPR1A CPVL ENSG00000259413 ENSG00000253535 CHRNE TMEM143 ENSG00000237947 THBS1 AL450267.1 ZW10 DACT3 ACSS3 CASC2 FAM32A RBM20 ENSG00000260493 SPINK5 KCNJ5-AS1 ENSG00000176124 GPR12 NEMP2-DT AL606468.1 ENSG00000260240
NKILA LOC124905716 LOC101929073 CRYAB ZNF24 AP003059.2 ENSG00000249069 AARSD1 SRPRB CNST CCZ1B ABHD2 ENSG00000229388 SERPINA1 OR10G2 TRBV7-3 PSMB9 ENSG00000280087 ITLN1 TP53INP1 PSD ALDH1L1 AC006003.1 MIR3132 EFNB3
CENPA LIX1 SULT1B1 GRM5P1 AC105137.2 AC099811.1 NYAP2 RMDN2 UBP1 ENSG00000237082 VAPB AL691432.2 SMAD2 LINC02055 INKA2 AL157392.5 MOGAT1 ENSG00000217314 SLC39A12 HLA-K RABL2B GUCY2D CD1C LOC105370473 BAIAP3
FOXC2 AL162424.1 RNVU1-7 KLHL27 CNPY4 ENSG00000214743 LRRC37A5P ARHGEF19 RAMP2 ENSG00000254454 AC127024.4 AK5 MCUB PANK3P1 BMAL1 ID4 STAM-DT STX7 ENSG00000256311 ENSG00000224110 CCDC40 SAXO5 TRIM6-TRIM34 ZP1 FGFR2
ENSG00000256292 AL157392.3 VPS9D1-AS1 CDRT15P3 MIR1-1HG SLC6A15 ENSG00000261348 IL12B AL096828.3 EPHB4 ENSG00000267629 LINC01336 ZNF189 TESC AL391863.2 TMEM14B-DT FGFR3 LRRC56 C10orf95-AS1 TNFRSF10B-AS1 SLC51A AC092941.2 CCDC125 ENPP5 MIR3147HG
MAP7D2 SHPK SNX14 AL353801.1 ENSG00000234568 GJC2 LIPH ENSG00000235386 BANK1 ERLIN2 IQCM COXFA4L3 SPIRE1 ENSG00000218226 ENSG00000279641 SLC27A4 ARHGAP36 HBB GPC1-AS1 BNIPL NEXN RBBP8P2 EIF3K TTC29 RNF19B
KDELR3 LINC01872 TMEM26-AS1 ZEB2-AS1 CLINT1 LOC100421658 ENSG00000265798 EFTUD2 BTAF1 FAM222A PIGH GRID1 NBPF9 UTP3 ZNF454 ENSG00000229668 ENSG00000237329 LIN54 ENSG00000278454 MIR4689 AC145207.2 ENSG00000264538 KRT73-AS1 PDXDC2P MOV10L1
ENSG00000259669 ENSG00000254692 ENSG00000256125 FBN2 DNAAF4-CCPG1 SEC61G C4orf54 MZT2A KCNQ2 PARP14 SEPTIN4-AS1 LINC01307 AC074044.1 AP005131.7 ENSG00000214455 AC025465.1 SEPTIN9 MAOB ZNF384 ENSG00000256927 RNU6-444P BOLL NRN1 SLC30A9 TH
LINGO1-AS1 LINC00592 SNHG21 ILKAP AC108102.1 PCNA SPPL3 DNAI3 AC127496.2 ENSG00000253079 AC090358.1 KCTD14 LOC101929130 TEX53 RHBDD3 LOC101926948 AL050343.2 HOXC13-AS LINC00640 FAM218A DARS1 ENSG00000263370 MIR4646 MIER2 HADHBP1
DIAPH3-AS1 ENSG00000267239 RABL6 MARCHF8 DGAT2L7P BMP2 C11orf96 ENSG00000223401 ENSG00000216906 C1QTNF5 LINC01413 TXNL1P1 SNX32 ENSG00000280167 CPB1 ENSG00000272933 MSC AC087190.2 SLC6A3 LINC01614 PCLAF ILF3-DT DRC12 ENSG00000267383 MIR550B1
ENSG00000267417 ARMC3 AC107021.1 ENSG00000267336 ATAD1 NETO2 RIC1 DHH-AS1 ENSG00000248121 ENSG00000279489 ENSG00000279498 GAB1 TESMIN ROR1-AS1 UBASH3A ETHE1 AC010761.6 TRIM25 ENSG00000260870 AC025262.1 RPSAP65 DERL3 RGMA FERMT1 SPG21
EBLN3P ABLIM2 AL117378.2 GALNS ENSG00000254013 FCRL1 ENSG00000214815 AL157688.1 ENSG00000240103 UBE2V2 GOLGA4 AMDHD2 PWP2 ATP2A1-AS1 TASP1 CLPTM1L MIR25 SEMA4B ENSG00000251974 ENSG00000225857 AC096992.2 ENSG00000261002 ANKRD35 CAPN8 COPG2
ASPDH NHSL3 ENSG00000225264 MINDY4 RPL24 ENSG00000262481 RPS6 WDR88 ANXA6 CNTLN LOC124900370 DYNLL2 EGR4 GRIN1 AC007527.1 CLPTM1LP1 ENSG00000204709 ADAP2 AL034428.1 SKOR1-AS1 SSH2 PAQR5-DT PDIA3 UBA2 CREBRF
DDO COLQ ENSG00000234060 POGLUT3 Z97205.1 NDUFB6 ENSG00000249055 SERGEF IL6R-AS1 RTBDN-AS1 ENSG00000224864 AC010997.3 ISLR AMIGO2 ENSG00000228020 TRAV18 EIF2B4 TOMM5 LINC01303 AL138689.1 POLR3B CITED2 ZSCAN5A-AS1 CARD8-AS1 C19orf12
TENM2 IGLV3-22 AC008494.2 ZNF790-AS1 ENSG00000241889 MRNIP-DT ETV6 BCYRN1 ENSG00000269469 RN7SKP82 AC092265.1 TNFSF9 PLEC CPQ CNNM2 NINJ2-AS1 OPHN1 BMP2K TRGJP PTENP1 BLTP3A C7orf57 RNU6-1160P ENSG00000219891 ENSG00000234571
RNU6-667P ENSG00000280212 NIBAN3 ENSG00000260405 AP001372.1 MT-TP SIAH1 RAF1P1 RPS2P33 AC118755.1 ENSG00000236352 TDRG1 MDC1 LINC00908 SLC16A8 GPI ELP3 AC074135.1 PDSS1 ATP1B1 CLDN16 BPI AUNIP AC090164.2 LARP1
APP-DT ECHDC1 H3C6 LOC105372253 RNF2 LINC01574 DLX1 AC024603.1 RBFOX2 ENSG00000256963 ARID2 CAPSL FLJ20712 ENSG00000260265 MOGAT3 ADGRB2 RAD23A LINC01399 PGGHG CUL3 FAAP24 C1QTNF1 ENSG00000237000 RRAS USP12
GSG1L ENSG00000258647 CHRNA3 CEACAM22P ENSG00000232963 DET1 LOC105379109 ENSG00000261420 ZIK1 LINC02371 MIR6746 AL139193.1 AC016738.1 PPP2R3B ENSG00000254762 ZNF444 PRKAG2-AS2 ENSG00000230866 HBP1 MYL4 TSPAN18 CCL4 ENSG00000243679 IVNS1ABP LOC400026
INTS6L TAPBPL ENSG00000213197 ENSG00000280215 NEFL ENSG00000278863 ENSG00000271525 LOC124902324 LOC613206 ENSG00000271538 PRAF2 ENSG00000225981 SIX3 PMM1 TGFBI NUP210 HACD4 ARRDC1 TRIM47 CHRM2 PCSK9 LOC100421116 ZNF596 SDF4 ENSG00000226419
POU4F2 AC090116.1 ITGA5 POLR3GL ENSG00000186448 DPH7 ARCN1 TGFB2 PITPNC1 ZRSR2 ENY2 SPDL1 ARHGAP31-AS1 SNORD65C AC018553.1 ASS1P1 ZFP14 ENSG00000233487 ENSG00000273291 ENSG00000272694 AC243830.2 OLIG3 AC007375.3 HSPG2 ARHGEF17-AS1
MIR7974 PRAME-AS LOC124900186 UCN2 WDR26 SLC35B2 AC106706.1 AC112219.2 COL20A1 SYT16 CORO2A IRF1 ENSG00000230929 RPRM LMO4 POLR2D PAIP1 MYC DYNC1I1 ENSG00000232202 LOC124905166 CLEC17A ENSG00000241661 TP53INP2 AC098587.1
ENSG00000280161 PRR23E AC069234.4 ENSG00000263809 SEC31B FAM161A PPT2-EGFL8 ENSG00000260411 ENSG00000215156 AC234917.1 ENSG00000274817 PTPRO FMC1-LUC7L2 BCL2L13 KLF2-DT FASTK XRN1 ENSG00000253553 RNU6-1105P ENSG00000250202 TMEM40 BICD1 ENSG00000233216 POLB C22orf46P
SLC19A3 CACNG6 LINC02410 TBXA2R ENSG00000257271 UBR1 HS3ST1 ENSG00000269514 CHIC1 MIR137HG WDR35-DT ENSG00000267716 ACADSB ENSG00000213713 ENSG00000267188 NOS1AP CLDN2 CXCL16 ENSG00000279609 KIF20A AC051649.1 AC113189.1 CR1L FRG1FP TDRD6-AS1
REV1 MIR6893 COG6 MYH16 AC025280.1 ODF2 AMDHD1 KDM4D SALL4 PHF14 AC010525.1 IFNLR1 ENSG00000229282 ENSG00000253213 THAP12P8 ATP10A AC095057.2 SRSF9 WARS1 AC134349.1 RNA5SP50 INPP4B SHCBP1 CT66 B3GNT4
CEP295 ALLC ENSG00000253396 ZNF169 ZDHHC14 ENSG00000228847 AMMECR1L HIGD1A ENSG00000234927 CORO1B CDK15 ITPKC H1-10 ENSG00000251482 CRIP3 FBLL1 ETFRF1 TMEM170B PTDSS2 INSIG1-DT MPV17L2 CHID1 AL590068.1 ENSG00000250825 ENSG00000232412
SDHAP1 DYNLL1 ENSG00000258887 LAMP3 ZCCHC24 LINC02080 HELZ LOC100506444 ZNF773 CMAS AIRN ZNF782 AC018766.1 MCM3 TMEM185B TM4SF1 SGPL1 ENSG00000231304 MIR4309 LTBP4 GTF2A1L DLAT AC115622.1 SLC12A5 CFTR
ENSG00000272967 POLE4 POPDC1 BASP1-AS1 AC021739.5 FAM225A WDR13 SNORD114-15 AC110769.1 ENSG00000224358 NEK10 ALDH1A3-AS1 RN7SKP158 PTPN9 RARA-AS1 LOC101926964 MMP28 COPZ2 LOC100422399 MIR1271 PCBP1 ENSG00000214646 MTFR1 UCN RALGPS1
TRIM22 EIF2AK3 ENSG00000254262 ENSG00000261804 ENSG00000279979 ABCA8 SIDT2 ADGRE3 TRIR MIR615 PICALM ENSG00000244490 AMPH TMEM91 ENSG00000231366 MIR200C NUP37 SMC1A CAPNS1 CXCL6 MIR132 ENSG00000236355 PLPPR5-AS1 LOC124906140 ENSG00000275011
NME1 PRKD1 MIR146B BORCS8 LINC03102 TUBG1 FJX1 IDH2 LOC124900339 CARS1-AS1 SUCLA2P2 ENSG00000279840 APEX1 VWA5A AC244517.4 HOXD3 ACER2 RNF17 AACS ID2 LINC02608 NR2C2 RPL13P6 ENSG00000231747 OASL
PIM2 AC011491.3 TMPRSS7 AC138123.1 COPS9 ENSG00000269038 MRPL52 VIM-AS1 TUBB4A MFN2 FAM91A1 ENSG00000274915 OSBPL3 GGA3 ZFX CCDC32 STK4-DT PSMG2 ENSG00000268790 RIPK1 OR7E156P LPCAT2 MTOR PSMC6 WASHC2A
